# 18005044-TableS3a

Organism: Homo sapiens
Source: Harmonizome dataset GeneSigDB Published Gene Signatures
Set type: PubMedID
Association: gene-PubMedID associations by PubMedID of publication reporting gene signature
Measurement: association by data aggregation

Genes (34):
- C8B (complement C8 beta chain)
- CD80 (CD80 molecule)
- CDH8 (cadherin 8)
- COL11A1 (collagen type XI alpha 1 chain)
- CXCL6 (C-X-C motif chemokine ligand 6)
- EGLN3 (egl-9 family hypoxia inducible factor 3)
- GAS2 (growth arrest specific 2)
- GZMA (granzyme A)
- HABP2 (hyaluronan binding protein 2)
- IGFALS (insulin like growth factor binding protein acid labile subunit)
- INSL3 (insulin like 3)
- IRAG2 (inositol 1,4,5-triphosphate receptor associated 2)
- ITGA2B (integrin subunit alpha 2b)
- ITGB8 (integrin subunit beta 8)
- LAMA5 (laminin subunit alpha 5)
- MADCAM1 (mucosal vascular addressin cell adhesion molecule 1)
- MATN4 (matrilin 4)
- NELL2 (neural EGFL like 2)
- NRG2 (neuregulin 2)
- PCDH11X (protocadherin 11 X-linked)
- PCDHA5 (protocadherin alpha 5)
- PHLDA2 (pleckstrin homology like domain family A member 2)
- PPARGC1A (PPARG coactivator 1 alpha)
- PRL (prolactin)
- PTHLH (parathyroid hormone like hormone)
- RIPK2 (receptor interacting serine/threonine kinase 2)
- SCARF1 (scavenger receptor class F member 1)
- SEMA6A (semaphorin 6A)
- SKI (SKI proto-oncogene)
- SKIL (SKI like proto-oncogene)
- SPAM1 (sperm adhesion molecule 1)
- TAC1 (tachykinin precursor 1)
- TGFA (transforming growth factor alpha)
- TRHDE (thyrotropin releasing hormone degrading enzyme)

Study: PMID:18005044
Link: http://genesigdb.org/genesigdb/signaturedetail.jsp?signatureId=18005044-TableS3a
